Relations of Homo sapiens SCAI in curated interaction databases, through Pathway Commons

SCAI interacts with ABL1 (BioGRID) [PMID 36736316]; ABL2 (BioGRID) [PMID 36736316]; ADNP (BioGRID) [PMID 24981860]; ADNP2 (BioGRID) [PMID 24981860]; AHDC1 (BioGRID) [PMID 24981860, 28700933]; APBA3 (IntAct/BioGRID) [PMID 28514442, 33961781]; APBB1 (IntAct) [PMID 24284412]; BCR (BioGRID) [PMID 28700933]; BRCA1 (BioGRID) [PMID 28700933]; BSN (BioGRID) [PMID 28700933]; BTNL9 (BioGRID) [PMID 33961781]; CACNG5 (IntAct/BioGRID) [PMID 28514442, 33961781]; CBX1 (IntAct/BioGRID) [PMID 24981860, 26496610, 27705803]; CBX3 (IntAct/BioGRID) [PMID 27705803]; CBX5 (IntAct/BioGRID) [PMID 20562864, 27705803]; CCDC85A (BioGRID) [PMID 33961781]; CDCA5 (IntAct/BioGRID) [PMID 26496610]; CDIPT (IntAct/BioGRID) [PMID 32296183]; CHAF1A (BioGRID) [PMID 24981860]; CHAF1B (BioGRID) [PMID 24981860]; CHAMP1 (BioGRID) [PMID 24981860]; CSRNP1 (BioGRID) [PMID 33961781]; DNAJC9 (BioGRID) [PMID 24981860]; DOT1L (BioGRID) [PMID 28700933]; DSN1 (BioGRID) [PMID 24981860].
SCAI interacts with EHMT2 (BioGRID) [PMID 24981860]; EPHA1 (IntAct) [PMID 31413325]; EZH2 (BioGRID) [PMID 36517590]; FAXC (BioGRID) [PMID 33961781]; HNRNPA1 (IntAct/BioGRID) [PMID 26496610]; INSYN1 (BioGRID) [PMID 33961781]; ITPKB (IntAct/BioGRID) [PMID 32296183]; ITSN1 (IntAct) [PMID 35914814]; LRIF1 (BioGRID) [PMID 24981860]; MDC1 (IntAct/BioGRID) [PMID 29656893]; MIS12 (BioGRID) [PMID 24981860]; NFATC1 (BioGRID) [PMID 27637333]; NFATC2 (BioGRID) [PMID 27637333]; NPTN (BioGRID) [PMID 33961781]; NSL1 (BioGRID) [PMID 24981860]; NUP153 (BioGRID) [PMID 28700933]; OGT (IntAct/BioGRID) [PMID 32296183, 32994395]; PIN1 (IntAct/BioGRID) [PMID 32296183]; PMF1 (BioGRID) [PMID 24981860]; POGZ (BioGRID) [PMID 24981860]; POLR2A (BioGRID) [PMID 28700933]; POLR2B (BioGRID) [PMID 28700933]; RANBP17 (BioGRID) [PMID 22939629]; REV3L (BioGRID) [PMID 28700933]; SOX7 (IntAct/BioGRID) [PMID 32296183].
SCAI interacts with TNFRSF1A (IntAct/BioGRID) [PMID 28514442, 33961781]; TP53BP1 (BioGRID) [PMID 28700933]; TRIM67 (BioGRID) [PMID 36215168]; ZNF280D (BioGRID) [PMID 24981860]; ZNF292 (BioGRID) [PMID 24981860]; ZNF644 (BioGRID) [PMID 24981860]; ZSWIM9 (BioGRID) [PMID 24981860].